Organism: Homo sapiens
Source: miEAA, GO Annotations indirect mature

microRNAs (80):
hsa-miR-103a-3p, hsa-miR-106a-5p, hsa-miR-106b-5p, hsa-miR-1179, hsa-miR-1234-3p, hsa-miR-124-3p, hsa-miR-1289, hsa-miR-1324, hsa-miR-135b-3p, hsa-miR-150-5p, hsa-miR-155-5p, hsa-miR-15a-5p, hsa-miR-15b-5p, hsa-miR-16-5p, hsa-miR-17-5p, hsa-miR-186-3p, hsa-miR-186-5p, hsa-miR-195-5p, hsa-miR-203a-3p, hsa-miR-20a-5p, hsa-miR-20b-5p, hsa-miR-222-3p, hsa-miR-26b-5p, hsa-miR-302a-3p, hsa-miR-302b-3p,
hsa-miR-302c-3p, hsa-miR-302d-3p, hsa-miR-302e, hsa-miR-3198, hsa-miR-34a-5p, hsa-miR-3663-5p, hsa-miR-3674, hsa-miR-372-3p, hsa-miR-373-3p, hsa-miR-374b-3p, hsa-miR-3929, hsa-miR-3976, hsa-miR-410-3p, hsa-miR-424-5p, hsa-miR-4294, hsa-miR-4309, hsa-miR-4423-5p, hsa-miR-4438, hsa-miR-4478, hsa-miR-4524a-5p, hsa-miR-4524b-5p, hsa-miR-4534, hsa-miR-4731-5p, hsa-miR-4781-3p, hsa-miR-495-3p,
hsa-miR-497-5p, hsa-miR-503-5p, hsa-miR-5089-5p, hsa-miR-519d-3p, hsa-miR-520a-3p, hsa-miR-520b-3p, hsa-miR-520c-3p, hsa-miR-520d-3p, hsa-miR-520e-3p, hsa-miR-520g-3p, hsa-miR-520h, hsa-miR-526b-3p, hsa-miR-5589-5p, hsa-miR-5680, hsa-miR-5688, hsa-miR-6131, hsa-miR-619-5p, hsa-miR-646, hsa-miR-6501-5p, hsa-miR-6506-5p, hsa-miR-6514-5p, hsa-miR-6778-3p, hsa-miR-6806-5p, hsa-miR-6838-5p, hsa-miR-7107-5p,
hsa-miR-744-3p, hsa-miR-8082, hsa-miR-92a-3p, hsa-miR-92b-3p, hsa-miR-93-5p

microRNA set: positive regulation of NAD(P)H oxidase activity (GO:0033864)
